# negative regulation of transcription from RNA polymerase II promoter (GO:0000122)

Organism: Caenorhabditis elegans
Source: WormEnrichr library GO Biological Process 2018
Set type: genes annotated to a Gene Ontology biological process

Genes (92):
F10E7.11, daf-16, unc-55, hda-1, egl-5, pros-1, pro-2, wdr-23, zag-1, rcq-5, F57B9.3, nhr-85, daf-8, atf-2, ceh-93, sdc-1, ubc-9, lin-42, jun-1, sdc-2, fos-1, cyn-8, ceh-39, cyn-9, mes-6,
smo-1, met-2, nsy-7, daf-6, mml-1, ref-1, mab-5, pos-1, lin-14, mog-7, sel-7, hbl-1, hda-3, nhr-69, zfh-2, ces-1, ldb-1, sdc-3, mab-3, uri-1, ceh-16, nfx-1, daf-3, hars-1, mrg-1,
pag-3, mef-2, wnk-1, daf-5, tra-1, pha-2, cfi-1, met-1, dcp-66, tlf-1, nars-1, atf-7, sex-1, sars-1, dro-1, prdx-2, nfi-1, fars-1, hda-4, C37C3.2, drap-1, sem-4, hda-2, eif-3.F, sin-3,
unc-130, ceh-44, mbd-2, let-418, lars-1, T22F3.12, pie-1, blmp-1, lin-40, elt-1, eif-2beta, rars-1, clk-1, ccct-1, cyn-2, T07F8.4, lin-1
